Transcription factor: NR1H2 (nuclear receptor subfamily 1 group H member 2)
Species: Homo sapiens
Database: ChEA3 tissue library, colon
Content: genes co-expressed with the factor in samples of this tissue

Co-expressed genes (300):
ARSA, GSDMD, VPS28, TOM1, EGLN2, CTDSP1, NAPA, ARRDC1, CDIPT, FBRS, TSC22D4, PBXIP1, MAP3K11, UNC93B1, MGAT1, RNH1, WDR45, RHOT2, FBXW5, TMEM259, SCAND1, TFEB, SHARPIN, EFHD2, MOB2,
RNPEPL1, INO80E, PARP10, TNFRSF14, FASTK, ALKBH7, HPS1, LMF2, USF2, YJU2B, ZBTB22, PGLS, ARAF, CORO7, CYBA, AP5Z1, MIB2, STAT5A, PNPLA2, ABHD17A, SH2B1, ZNF865, MXD4, FLOT1, GLIPR2,
HDAC10, PHF1, ZNF787, RELB, LRCH4, VAMP2, CLASRP, FBXW4, JUND, TAFAZZIN, TECPR1, PGAP3, PRR14, FBXL15, ATF6B, ZNF524, ARID5A, CPTP, ZNF358, RAB4B, ALG12, ZBTB7B, SDF4, STAT6, PCED1A,
CRTC2, SLC38A10, IL4R, PYCARD, RABEP2, TLE5, RUSF1, PIK3IP1, VPS51, DEDD2, NUDT16L1, PLA2G6, SNRNP70, TRIR, TNIP1, TEPSIN, TNK2, NME3, UBXN6, MRPL41, GPR137, CCS, HEXD, ALDH16A1, KLF2,
B3GALT4, LAMTOR4, DNPEP, DNAJC4, STK11IP, TBC1D17, SBNO2, EHBP1L1, ARHGAP1, EEIG1, BLOC1S1, PTK2B, TWF2, MED15, ZNF784, CCM2, PLEKHJ1, TYK2, AC012314.1, AC012314.2, AC012314.3, AC012314.4, AC012314.5, AC012314.6, OSBPL5,
SHKBP1, INPP5K, DENND1C, ARHGAP27, PWWP2B, SERTAD3, ARHGAP4, CBX7, RARA, TMC6, RELA, PRKD2, CCDC97, EML3, CNPPD1, SSNA1, DGCR2, REXO1, TP53I13, RNF44, RXRB, UBA7, CHMP2A, ARAP1, ROGDI,
ADGRE5, CCND3, DBNL, NT5C, TNIP2, ARL6IP4, CORO1B, DCAF15, SPRYD3, CCDC12, SLC66A2, MIGA2, KLHDC3, MAN2C1, ZFYVE27, AKAP17A, NOP53, TINF2, PNKP, FAM234A, CLDN3, SOD3, SELENOW, DNAJB2, SHFL,
TMUB1, NAPRT, GUK1, CSNK1D, TNFRSF1A, UBXN1, MED16, ATG4D, CDC42EP5, USP20, TFE3, IDH3G, UBE2J2, MAN2B1, GMIP, RASSF7, PCIF1, MBD6, IRF3, CRACR2B, DOK2, ZNF76, RNF167, ARFGAP2, BAD,
MAF1, CFD, FHIP2B, STXBP2, CISD3, MRTFA, OTUD5, FAM89B, YIPF3, AIP, PIGQ, ZNF513, ARHGEF18, PNKD, CD14, TRADD, TESK1, MED25, LDLRAP1, RILP, WWP2, CXXC1, ANXA11, ARPC1B, NUCB1,
ACADS, CRELD1, TRAPPC14, CISH, DUSP22, LTBP4, AJM1, GRN, AURKAIP1, BCL3, TMEM205, MSRB2, PSMB10, RFXANK, NOXA1, ARHGEF1, VPS9D1, ARRDC2, TMEM250, MAL, MIDN, NDUFA13, FZR1, PIP4P1, DYRK1B,
SELENOO, FERMT3, TMEM129, STK11, IL17RC, DUSP23, HSH2D, YPEL3, CHKB, EXD3, TADA3, SMDT1, GAS6, CYB561D2, EMILIN1, GRK2, INAFM1, JTB, SLC8B1, PITPNM1, APOBR, IDUA, OSBPL7, CFAP410, GTPBP6,
CCDC88B, PFKL, ZFTRAF1, FAM50B, FES, MAP2K2, SPSB3, MVB12A, ATG4B, CTDP1, DAPK3, RALY, BICRA, PIM1, VSIR, CCDC61, TRAPPC6A, FRAT2, RHOG, KAT5, VPS37C, GHDC, ATP2A3, ARHGAP45, SLC27A3
